# negative regulation of epithelial cell migration

Organism: Mus musculus
Source: Gene Ontology annotations
Aspect: biological process
Evidence codes: IDA direct assay; IEA electronic annotation; IMP mutant phenotype; ISO sequence orthology; ISS sequence or structural similarity

Any process that stops, prevents, or reduces the frequency, rate or extent of epithelial cell migration.

Genes annotated directly (11):
- Cd63 (CD63 antigen): involved in, ISO; IEA
- Dab2ip (disabled 2 interacting protein): involved in, ISS; IEA; ISO
- Dusp10 (dual specificity phosphatase 10): involved in, IMP (occurs in colon) PMID:25772234
- Evl (Ena-vasodilator stimulated phosphoprotein): involved in, ISO
- Il4 (interleukin 4): involved in, ISO
- Marveld3 (MARVEL (membrane-associating) domain containing 3): acts upstream of or within, IDA PMID:24567356; ISO
- Pfn2 (profilin 2): involved in, IMP PMID:23153535; IEA; ISO
- Ptprg (protein tyrosine phosphatase receptor type G): involved in, ISO
- Sema3a (sema domain, immunoglobulin domain (Ig), short basic domain, secreted, (semaphorin) 3A): acts upstream of or within, IDA (negatively regulates epithelial cell migration) PMID:17626059
- Tacstd2 (tumor-associated calcium signal transducer 2): involved in, IDA PMID:22194864
- Tgfbr3 (transforming growth factor, beta receptor III): acts upstream of or within, IMP PMID:17823118

Genes annotated directly: involved in, IEA; ISO (5):
Adipor1 Coro1c Mcc Ptpn23 Ptprr

Further genes annotated to more specific terms (2):
- Eppk1 (epiplakin 1)
- Pten (phosphatase and tensin homolog)

Identifier: GO:0010633
Parent terms: is a regulation of epithelial cell migration; is a negative regulation of cell migration; is a negative regulation of multicellular organismal process
Regulates: negatively regulates epithelial cell migration
Child terms with annotated genes: negative regulation of keratinocyte migration (2)
